# lymphocyte activation involved in immune response

Organism: Mus musculus
Source: Gene Ontology annotations
Aspect: biological process
Evidence codes: IEA electronic annotation; IMP mutant phenotype

A change in morphology and behavior of a lymphocyte resulting from exposure to a specific antigen, mitogen, cytokine, chemokine, cellular ligand, or soluble factor, leading to the initiation or perpetuation of an immune response.

Genes annotated directly (4):
- Irf4 (interferon regulatory factor 4): involved in, IEA
- Nfkbiz (nuclear factor of kappa light polypeptide gene enhancer in B cells inhibitor, zeta): involved in, IMP PMID:23453632
- Irf9 (interferon regulatory factor 9): involved in, IEA
- Irf8 (interferon regulatory factor 8): involved in, IEA

Further genes annotated to more specific terms (154):
Stxbp2 Stat3 Mtor Stat6 Ifna7 Nbn Vamp7 Cd180 Il12rb2 Xrcc4 Abl1 Cdr2 Stat4 Pou2af1 Rnf8 Ifna15 Ada Stx11 Ifna9 Lfng Pcyt1a Vamp8 Il12b Trem2 Il6ra
Lig4 Dll1 Gm13271 St3gal1 Bcl3 Batf Il6 Rora Slfn2 Ifna13 Jmjd1c Gapt Gm13275 Mlh1 Cd40lg Clec4d Sanbr Itgal H2-M3 Exo1 6030468B19Rik Sema4a Rps6 Ifnb1 Gata3
Plcg2 Ifna1 Cmtm7 F2rl1 Fcer1g Spi1 Entpd7 Il12rb1 Gpr183 Itm2a Ifne Tyrobp Ifnab Spn Ly9 Apbb1ip Nkg7 Gm13283 Ifna14 Ccr6 Lgals8 Phf14 Mdk Plcl2 Ifna5
Relb Gadd45g Itfg2 Fcgr4 Clec4e Snap23 Kmt2a Adam10 Trp53 Notch2 Rorc Myb Men1 Il12a Exosc3 Hmgb1 Cracr2a Tmem98 Cd244a Rag2 Eif2ak4 Tnfsf18 Ifnk Kctd9 Ifng
Ifna6 Psen2 Ung Il4 Cd74 Enpp1 Ifna11 Slc11a1 Icosl Il10 Jak2 Rnf168 Il18r1 Lcp1 Lgals1 Cdh17 Muc19 Psen1 Nkx2-3 Ifna2 Tgfb1 Ifna12 Coro1a Swap70 Hspd1
Il21 Fgl2 Gm13276 Otud5 Taok3 Tnfaip3 Ifna4 Slamf6 Ptk2b Ifna16 Dock10 Tsc1 Dock11 Cd19 Rab27a Aicda Tlr4 Msh2 Msh6 Ercc1 Sema6d Eomes Icam1 Exosc6 Plxna1
Tbx21 Lef1 Unc13d Mfng

Identifier: GO:0002285
Parent terms: is a leukocyte activation involved in immune response; is a lymphocyte activation
Child terms with annotated genes: T cell activation involved in immune response (92); B cell activation involved in immune response (84); natural killer cell activation involved in immune response (31)
